microRNA set: CCCAGCA
Species: Sus scrofa
Database: miEAA, miRBase Seed family mature

microRNAs (1):
ssc-miR-7138-5p
